Gene list: GOBP_CEREBELLAR_PURKINJE_CELL_LAYER_FORMATION
Species: Homo sapiens
Database: MSigDB 2026.2.Hs, GO biological process
Description: cerebellar Purkinje cell layer formation
Exact source: GO:0021694

Members (7):
- AGTPBP1 (ATP/GTP binding carboxypeptidase 1)
- ATP7A (ATPase copper transporting alpha)
- CEND1 (cell cycle exit and neuronal differentiation 1)
- FAIM2 (Fas apoptotic inhibitory molecule 2)
- FOXP2 (forkhead box P2)
- LHX1 (LIM homeobox 1)
- WHRN (whirlin)
